Organism: Rattus norvegicus
Source: Rat Genome Database disease ontology annotations
Further genes annotated only to more specific terms: 10965
Evidence codes: IEP expression pattern; ISO sequence orthology

Genes annotated directly (82):
- Abo (ABO, alpha 1-3-N-acetylgalactosaminyltransferase and alpha 1-3-galactosyltransferase): ISO from CTD PMID:25581431
- Adnp (activity-dependent neuroprotector homeobox): ISO from ClinVar PMID:24531329
- Ager (advanced glycosylation end product-specific receptor): ISO from CTD PMID:28811376
- Akt2 (AKT serine/threonine kinase 2): ISO PMID:16721043
- Amh (anti-Mullerian hormone): treatment, ISO PMID:16533786
- Atad5 (ATPase family, AAA domain containing 5): ISO from CTD PMID:25581431
- Atm (ATM serine/threonine kinase): ISO from ClinVar PMID:10330348
- Bap1 (BRCA1 associated deubiquitinase 1): ISO from ClinVar PMID:25741868
- Bmp7 (bone morphogenetic protein 7): ISO PMID:15277215
- Braf (B-Raf proto-oncogene, serine/threonine kinase): ISO from ClinVar PMID:19010816
- Brca1 (BRCA1, DNA repair associated): ISO from ClinVar PMID:11044645
- Cabin1 (calcineurin binding protein 1): ISO PMID:18757082
- Camk2n1 (calcium/calmodulin-dependent protein kinase II inhibitor 1): treatment, ISO PMID:26910918
- Casp6 (caspase 6): ISO PMID:17283169
- Cav1 (caveolin 1): ISO PMID:11032026; ISO from CTD PMID:35622184
- Ccn2 (cellular communication network factor 2): ISO from CTD PMID:30365097
- Ccnd1 (cyclin D1): treatment, ISO PMID:18025280
- Ccne1 (cyclin E1): IEP PMID:12713563
- Ccng1 (cyclin G1): ISO PMID:26872615
- Ccr5 (C-C motif chemokine receptor 5): ISO PMID:11948121
- Cldn7 (claudin 7): ISO from CTD PMID:21134740
- Crebbp (CREB binding lysine acetyltransferase): ISO from ClinVar PMID:25741868
- Cyp3a2 (cytochrome P450, family 3, subfamily a, polypeptide 2): ISO from CTD PMID:35622184
- Dusp1 (dual specificity phosphatase 1): disease progression, ISO PMID:12432554
- Edn1 (endothelin 1): ISO PMID:9973223
- Ehmt2 (euchromatic histone lysine methyltransferase 2): ISO from CTD PMID:25115793
- Erbb2 (erb-b2 receptor tyrosine kinase 2): ISO from CTD PMID:28811376
- Fos (Fos proto-oncogene, AP-1 transcription factor subunit): ISO from CTD PMID:28811376
- Glra3 (glycine receptor, alpha 3): ISO from CTD PMID:28811376
- Gpx6 (glutathione peroxidase 6): ISO from CTD PMID:25581431
- Gstm1 (glutathione S-transferase mu 1): ISO from CTD PMID:31569996
- Gstt1 (glutathione S-transferase theta 1): ISO from CTD PMID:31569996
- Hdac3 (histone deacetylase 3): disease progression, ISO PMID:18714364
- Il13 (interleukin 13): ISO PMID:14984938
- Kiss1 (KiSS-1 metastasis-suppressor): disease progression, ISO PMID:18005407
- Klk13 (kallikrein related-peptidase 13): ISO PMID:19707197
- Kpnb1 (karyopherin subunit beta 1): ISO from CTD PMID:28811376
- L1cam (L1 cell adhesion molecule): ISO PMID:16424028 | severity, ISO PMID:13678974
- Letmd1 (LETM1 domain containing 1): ISO PMID:12879013
- Map2k1 (mitogen activated protein kinase kinase 1): ISO PMID:12644821
- Map2k6 (mitogen-activated protein kinase kinase 6): disease progression, ISO PMID:16489030
- Mdh2 (malate dehydrogenase 2): ISO from CTD PMID:28811376
- Mir145 (microRNA 145): ISO from CTD PMID:30365097
- Mir17 (microRNA 17): ISO from CTD PMID:30365097
- Mir23b (microRNA 23b): treatment, ISO PMID:26872615
- Mir98 (microRNA 98): ISO from CTD PMID:30365097
- Mmp13 (matrix metallopeptidase 13): ISO PMID:19258954 | disease progression, ISO PMID:12974393
- mt-Cytb (cytochrome b, mitochondrial): ISO PMID:11507041
- Mtmr14 (myotubularin related protein 14): ISO from CTD PMID:30365097
- Mtus1 (microtubule associated scaffold protein 1): ISO PMID:16270321
- Muc16 (mucin 16, cell surface associated): IEP PMID:20356397
- Nbn (nibrin): ISO from ClinVar PMID:16415040
- Ncoa4 (nuclear receptor coactivator 4): ISO PMID:11161850
- Nme2 (NME/NM23 nucleoside diphosphate kinase 2): ISO PMID:7907945
- Pak1 (p21 (RAC1) activated kinase 1): severity, ISO PMID:17533742
- Palb2 (partner and localizer of BRCA2): ISO from ClinVar PMID:17200671
- Phf21a (PHD finger protein 21A): ISO from CTD PMID:28811376
- Ppp3ca (protein phosphatase 3 catalytic subunit alpha): ISO from CTD PMID:30365097
- Prkca (protein kinase C, alpha): severity, ISO PMID:12888898
- Prkci (protein kinase C, iota): disease progression, ISO PMID:12888898
- Pten (phosphatase and tensin homolog): ISO from ClinVar PMID:25741868
- Ptk2 (protein tyrosine kinase 2): ISO PMID:10526262; ISO PMID:15455382
- Raf1 (Raf-1 proto-oncogene, serine/threonine kinase): ISO from CTD PMID:28811376
- Rhoa (ras homolog family member A): disease progression, ISO PMID:12808121
- Rhoc (ras homolog family member C): ISO PMID:12808121
- Rspo1 (R-spondin 1): ISO from CTD PMID:25581431
- Six1 (SIX homeobox 1): severity, ISO PMID:17409410
- Smad2 (SMAD family member 2): ISO PMID:14985451
- Socs1 (suppressor of cytokine signaling 1): ISO PMID:15361843
- Socs2 (suppressor of cytokine signaling 2): ISO PMID:15361843
- Socs7 (suppressor of cytokine signaling 7): ISO from CTD PMID:30365097
- Stag1 (STAG1 cohesin complex component): ISO from ClinVar PMID:25741868
- Stk11 (serine/threonine kinase 11): susceptibility, ISO PMID:10429654
- Stn1 (STN1 subunit of CST complex): ISO from CTD PMID:28346442
- Synpo2 (synaptopodin 2): ISO from CTD PMID:25581431
- Tff1 (trefoil factor 1): ISO PMID:9066601
- Timp4 (TIMP metallopeptidase inhibitor 4): disease progression, ISO PMID:17009974
- Tmt1b (thiol methyltransferase 1B): ISO from CTD PMID:28811376
- Tp53 (tumor protein p53): ISO from ClinVar PMID:10980596; ISO from CTD PMID:25535366
- Usp32 (ubiquitin specific peptidase 32): ISO from CTD PMID:28811376
- Vegfd (vascular endothelial growth factor D): disease progression, ISO PMID:18343598
- Wnt4 (Wnt family member 4): ISO from CTD PMID:25581431

Disease: ovarian carcinoma
An ovarian cancer that has material basis in epithelial tissue and is located in the ovary.
Identifier: DOID:4001
Parent terms: is a malignant ovarian surface epithelial-stromal neoplasm; is a carcinoma
Child terms with annotated genes: ovarian serous carcinoma (7); ovarian clear cell carcinoma (1); ovary adenocarcinoma (11019); ovarian small cell carcinoma (2); hereditary ovarian carcinoma (1)
